Set: MP_DECREASED_MIDDLE_EAR_OSSICLE_NUMBER
Species: Mus musculus
Database: MSigDB 2026.2.Mm, Mammalian Phenotype Ontology
Description: a reduction in the number of the small bones of the middle ear
Exact source: MP:0000040

Members (18):
- Prrx1 (paired related homeobox 1)
- Hoxa1 (homeobox A1)
- Tfap2a (transcription factor AP-2, alpha)
- Fgfr1 (fibroblast growth factor receptor 1)
- Nkx3-2 (NK3 homeobox 2)
- Pbx1 (pre B cell leukemia homeobox 1)
- Dlx5 (distal-less homeobox 5)
- Foxc2 (forkhead box C2)
- Tbx1 (T-box 1)
- Six1 (sine oculis-related homeobox 1)
- Hoxa2 (homeobox A2)
- Gas1 (growth arrest specific 1)
- Foxi3 (forkhead box I3)
- Eya1 (EYA transcriptional coactivator and phosphatase 1)
- Pitx1 (paired-like homeodomain transcription factor 1)
- Emx2 (empty spiracles homeobox 2)
- Ednra (endothelin receptor type A)
- Ece1 (endothelin converting enzyme 1)
